Organism: Rattus norvegicus
Source: Alliance of Genome Resources disease annotations
Evidence codes: IEA electronic annotation

Associated genes (37):
- Cc2d1a (coiled-coil and C2 domain containing 1A): implicated via orthology, IEA based on cc2d1a (Dre)
- Drc1 (dynein regulatory complex subunit 1): implicated via orthology, IEA based on Drc1 (Mmu)
- Cep290 (centrosomal protein 290): implicated via orthology, IEA based on Cep290 (Mmu)
- Foxh1 (forkhead box H1): implicated via orthology, IEA based on Foxh1 (Mmu)
- Slit2 (slit guidance ligand 2): implicated via orthology, IEA based on Slit2 (Mmu)
- Cfc1 (cryptic, EGF-CFC family member 1): implicated via orthology, IEA based on CFC1B (Hsa), Cfc1 (Mmu)
- Cfap53 (cilia and flagella associated protein 53): implicated via orthology, IEA based on cfap53 (Dre)
- Ciroz (ciliated left-right organizer protein containing ZP-N domains): implicated via orthology, IEA based on Ciroz (Mmu)
- Ift74 (intraflagellar transport 74): implicated via orthology, IEA based on Ift74 (Mmu)
- Rfx3 (regulatory factor X3): implicated via orthology, IEA based on Rfx3 (Mmu)
- Mmp21 (matrix metallopeptidase 21): implicated via orthology, IEA based on Mmp21 (Mmu)
- Zic3 (Zic family zinc finger 3): implicated via orthology, IEA based on Zic3 (Mmu), zic3 (Dre)
- Acvr2b (activin A receptor type 2B): implicated via orthology, IEA based on ACVR2B (Hsa), Acvr2b (Mmu)
- Tbc1d32 (TBC1 domain family, member 32): implicated via orthology, IEA based on Tbc1d32 (Mmu)
- Osbpl1a (oxysterol binding protein-like 1A): implicated via orthology, IEA based on osbpl1a (Dre)
- Tafazzin (tafazzin, phospholipid-lysophospholipid transacylase): implicated via orthology, IEA based on tafazzin (Dre)
- Dnaaf3 (dynein, axonemal, assembly factor 3): implicated via orthology, IEA based on Dnaaf3 (Mmu)
- Cc2d2a (coiled-coil and C2 domain containing 2A): implicated via orthology, IEA based on Cc2d2a (Mmu)
- Ap1b1 (adaptor related protein complex 1 subunit beta 1): implicated via orthology, IEA based on Ap1b1 (Mmu)
- Anks6 (ankyrin repeat and sterile alpha motif domain containing 6): implicated via orthology, IEA based on Anks6 (Mmu)
- Dnai1 (dynein, axonemal, intermediate chain 1): implicated via orthology, IEA based on Dnai1 (Mmu)
- Odad2 (outer dynein arm docking complex subunit 2): implicated via orthology, IEA based on Odad2 (Mmu)
- Tmem67 (transmembrane protein 67): implicated via orthology, IEA based on Tmem67 (Mmu)
- Bicc1 (BicC family RNA binding protein 1): implicated via orthology, IEA based on Bicc1 (Mmu)
- Dnah5 (dynein, axonemal, heavy chain 5): implicated via orthology, IEA based on Dnah5 (Mmu)
- Cplane2 (ciliogenesis and planar polarity effector complex subunit 2): implicated via orthology, IEA based on Cplane2 (Mmu)
- Dema1 (DPM1 ER membrane anchor 1): implicated via orthology, IEA based on Dema1 (Mmu)
- LOC120103024 (ciliogenesis and planar polarity effector 2-like): implicated via orthology, IEA based on Cplane2 (Mmu)
- Dnah11 (dynein, axonemal, heavy chain 11): implicated via orthology, IEA based on Dnah11 (Mmu)
- Pcsk5 (proprotein convertase subtilisin/kexin type 5): implicated via orthology, IEA based on Pcsk5 (Mmu)
- Daw1 (dynein assembly factor with WD repeats 1): implicated via orthology, IEA based on Daw1 (Mmu)
- Phka2 (phosphorylase kinase regulatory subunit alpha 2): implicated via orthology, IEA based on phka2 (Dre)
- Ccdc39 (coiled-coil domain 39 molecular ruler complex subunit): implicated via orthology, IEA based on Ccdc39 (Mmu)
- Megf8 (multiple EGF-like-domains 8): implicated via orthology, IEA based on Megf8 (Mmu)
- Cox5a (cytochrome c oxidase subunit 5A): implicated via orthology, IEA based on cox5aa (Dre)
- LOC100361008 (Cytochrome c oxidase subunit 5A, mitochondrial-like): implicated via orthology, IEA based on cox5aa (Dre)
- Psme4 (proteasome activator subunit 4): implicated via orthology, IEA based on Psme4 (Mmu)

Further genes annotated to more specific terms (8):
- Pkd1l1 (polycystin 1 like 1, transient receptor potential channel interacting)
- Mns1 (meiosis-specific nuclear structural 1)
- Cirop (ciliated left-right organizer metallopeptidase)
- Dand5 (DAN domain BMP antagonist family member 5)
- Cfap52 (cilia and flagella associated protein 52)
- Nodal (nodal growth differentiation factor)
- Gdf1 (growth differentiation factor 1)
- Cfap45 (cilia and flagella associated protein 45)

Disease: visceral heterotaxy
A physical disorder characterized by the abnormal distribution of the major visceral organs within the chest and abdomen.
Identifier: DOID:0050545
Synonyms: asplenia syndrome; asplenia syndromes; asplenia with cardiovascular anomalies; bilateral right-sidedness sequence; heterotaxia; heterotaxia syndrome
Parent terms: is a physical disorder; is a congenital heart disease; is a syndrome; is a splenic disease; is a Multiple Abnormalities
Child terms with annotated genes: visceral heterotaxy 1 (1); visceral heterotaxy 2 (1); visceral heterotaxy 4 (1); right atrial isomerism (4); visceral heterotaxy 5 (2); Visceroatrial Heterotaxy, Autosomal Recessive (9)
